tetrahydrofolate metabolic process
Candida albicans SC5314, Gene Ontology annotations

The chemical reactions and pathways involving tetrahydrofolate, 5,6,7,8-tetrahydrofolic acid, a folate derivative bearing additional hydrogens on the pterin group.

Identifier: GO:0046653
Synonyms: tetrahydrofolate metabolism
Parent terms: is a folic acid-containing compound metabolic process
Child terms with annotated genes: 10-formyltetrahydrofolate metabolic process (1); tetrahydrofolate biosynthetic process (10)
Aspect: biological process
Evidence codes: IBA biological aspect of ancestor

Genes annotated directly (2):
- SHM1 (glycine hydroxymethyltransferase): involved in, IBA
- SHM2 (glycine hydroxymethyltransferase): involved in, IBA

Further genes annotated to more specific terms (8):
CAALFM_C504720CA MIS12 MIS11 MET13 CAALFM_C102020WA FOL1 CAALFM_C210460CA DFR1
